'de novo' UMP biosynthetic process
Xenopus laevis, Gene Ontology annotations

The chemical reactions and pathways resulting in the formation of UMP, uridine monophosphate, starting with the synthesis of (S)-dihydroorotate from bicarbonate; UMP biosynthesis may either occur via reduction by quinone, NAD+ or oxygen.

Identifier: GO:0044205
Synonyms: 'de novo' UMP biosynthesis
Parent terms: is a UMP biosynthetic process
Aspect: biological process
Evidence codes: IEA electronic annotation

Genes annotated directly (3):
- dhodh.L (dihydroorotate dehydrogenase (quinone) L homeolog): acts upstream of or within, IEA
- umps.L (uridine monophosphate synthetase L homeolog): acts upstream of or within, IEA
- cad.L (carbamoyl-phosphate synthetase 2, aspartate transcarbamylase, and dihydroorotase L homeolog): acts upstream of or within, IEA
